Organism: Mus musculus
Source: Mouse Genome Informatics, Mammalian Phenotype annotations of single-gene genotypes

Genes whose perturbation gives this phenotype (27):
- Trp63 (transformation related protein 63): Trp63<tm1Sin>/Trp63<tm1Sin> PMID:22274697
- Rarg (retinoic acid receptor, gamma): Rarg<tm1Ipc>/Rarg<tm1Ipc> PMID:16751185
- Pkp1 (plakophilin 1): Pkp1<tm2d(KOMP)Wtsi>/Pkp1<tm2d(KOMP)Wtsi> PMID:27033150
- Bdnf (brain derived neurotrophic factor): Bdnf<tm1Tbn>/Bdnf<tm1Tbn> PMID:10334567
- Nfkbia (nuclear factor of kappa light polypeptide gene enhancer in B cells inhibitor, alpha): Nfkbia<tm1Stw>/Nfkbia<tm1Stw> PMID:8628301
- Rxra (retinoid X receptor alpha): Rxra<tm1Ipc>/Rxra<tm1Ipc> PMID:16751185
- Rabgef1 (RAB guanine nucleotide exchange factor (GEF) 1): Rabgef1<tm1Glli>/Rabgef1<tm1Glli> PMID:15235600
- Lmna (lamin A): Lmna<Dhe>/Lmna<Dhe> PMID:20376364
- Fgfr2 (fibroblast growth factor receptor 2): Fgfr2<tm3Dsn>/Fgfr2<tm3Dsn> PMID:14530295
- Plec (plectin): Plec<tm1Gwi>/Plec<tm1Gwi> PMID:9389647; Plec<tm2Gwi>/Plec<tm2Gwi> PMID:9389647; Plec<tm7.1Gwi>/Plec<tm7.1Gwi> PMID:22144912; 1 more
- Rgn (regucalcin): Rgn<tm1Aish>/Y PMID:19482009
- Ttc7 (tetratricopeptide repeat domain 7): Ttc7<fsn>/Ttc7<fsn> PMID:7650236
- Map3k1 (mitogen-activated protein kinase kinase kinase 1): Map3k1<tm1Yxia>/Map3k1<tm1Yxia> PMID:12941696
- Krt6b (keratin 6B): Krt6a/Krt6b<tm1Cou>/Krt6a/Krt6b<tm1Cou> PMID:10953016
- Syne2 (spectrin repeat containing, nuclear envelope 2): Syne2<tm1Ngl>/Syne2<tm1Ngl> PMID:18477613
- Ikbkg (inhibitor of kappaB kinase gamma): Ikbkg<tm1Mpa>/Ikbkg<+> PMID:10911992
- Mapk9 (mitogen-activated protein kinase 9): Mapk9<tm1Flv>/Mapk9<tm1Flv> PMID:15375216
- Krt6a (keratin 6A): Krt6a/Krt6b<tm1Cou>/Krt6a/Krt6b<tm1Cou> PMID:10953016
- Tuft1 (tuftelin 1): Tuft1<tm1a(KOMP)Wtsi>/Tuft1<tm1a(KOMP)Wtsi> PMID:37716648
- Itgb4 (integrin beta 4): Itgb4<tm1Son>/Itgb4<tm1Son> PMID:8673140
- Ng (nackig): Ng/Ng PMID:686820
- Rock1 (Rho-associated coiled-coil containing protein kinase 1): Rock1<tm1Sna>/Rock1<tm1Sna> PMID:15753128
- Irf6 (interferon regulatory factor 6): Irf6<tm1Mjd>/Irf6<tm1Mjd> PMID:17041603
- Nin (ninein): Nin<tm1d(EUCOMM)Hmgu>/Nin<tm1d(EUCOMM)Hmgu> PMID:30923192
- Krt14 (keratin 14): Krt14<tm1Der>/Krt14<tm1Der> PMID:11157990; Krt14<tm2Der>/Krt14<+> PMID:11157990; Krt14<tm1Efu>/Krt14<tm1Efu> PMID:7539810
- Ilk (integrin linked kinase): Ilk<tm1Star>/Ilk<tm1Star> PMID:18234842
- Krt9 (keratin 9): Krt9<tm1(KOMP)Vlcg>/Krt9<tm1(KOMP)Vlcg> PMID:23962810

Further genes annotated to more specific terms (27):
- Abhd5 (abhydrolase domain containing 5)
- Cbs (cystathionine beta-synthase)
- Chuk (conserved helix-loop-helix ubiquitous kinase)
- Cyp27b1 (cytochrome P450, family 27, subfamily b, polypeptide 1)
- Dsc1 (desmocollin 1)
- Grhl3 (grainyhead like transcription factor 3)
- Gt(ROSA)26Sor (gene trap ROSA 26, Philippe Soriano)
- Hr (Hr, lysine demethylase and nuclear receptor corepressor)
- Ift27 (intraflagellar transport 27)
- Itgb5 (integrin beta 5)
- Kdf1 (keratinocyte differentiation factor 1)
- Krt2 (keratin 2)
- Loxl2 (lysyl oxidase-like 2)
- Lrig1 (leucine-rich repeats and immunoglobulin-like domains 1)
- Nipal4 (NIPA-like domain containing 4)
- Plcd1 (phospholipase C, delta 1)
- Pou2f3 (POU domain, class 2, transcription factor 3)
- Ppara (peroxisome proliferator activated receptor alpha)
- Ptgs1 (prostaglandin-endoperoxide synthase 1)
- Ptgs2 (prostaglandin-endoperoxide synthase 2)
- Rassf9 (Ras association (RalGDS/AF-6) domain family (N-terminal) member 9)
- Ripk4 (receptor-interacting serine-threonine kinase 4)
- Sav1 (salvador family WW domain containing 1)
- Sfn (stratifin)
- Sgpp1 (sphingosine-1-phosphate phosphatase 1)
- St14 (suppression of tumorigenicity 14 (colon carcinoma))
- Zfp750 (zinc finger protein 750)

Phenotype: abnormal keratinocyte morphology
any structural anomaly of the cells of the epidermis that produce keratin in the process of differentiating into the dead and fully keratinized cells of the stratum corneum
Identifier: MP:0002655
Parent terms: is a abnormal epidermal layer morphology
Child terms with annotated genes: abnormal keratinocyte differentiation (31)
